steroid biosynthetic process
Homo sapiens, Harmonizome dataset GO Biological Process Annotations 2015

The chemical reactions and pathways resulting in the formation of steroids, compounds with a 1,2,cyclopentanoperhydrophenanthrene nucleus; includes de novo formation and steroid interconversion by modification. (Gene Ontology, GO_0006694)

Link: http://amigo.geneontology.org/amigo/term/GO:0006694
Set type: biological process

Genes (108):
- ABCB11 (ATP binding cassette subfamily B member 11)
- ACAA2 (acetyl-CoA acyltransferase 2)
- ACBD3 (acyl-CoA binding domain containing 3)
- ACOT8 (acyl-CoA thioesterase 8)
- ACOX2 (acyl-CoA oxidase 2)
- ADM (adrenomedullin)
- AKR1B1 (aldo-keto reductase family 1 member B)
- AKR1C3 (aldo-keto reductase family 1 member C3)
- AKR1C4 (aldo-keto reductase family 1 member C4)
- AKR1D1 (aldo-keto reductase family 1 member D1)
- AMACR (alpha-methylacyl-CoA racemase)
- APOA1 (apolipoprotein A1)
- APOA5 (apolipoprotein A5)
- BAAT (bile acid-CoA:amino acid N-acyltransferase)
- CACNA1H (calcium voltage-gated channel subunit alpha1 H)
- CFTR (CF transmembrane conductance regulator)
- CH25H (cholesterol 25-hydroxylase)
- CNBP (CCHC-type zinc finger nucleic acid binding protein)
- CRH (corticotropin releasing hormone)
- CYB5R1 (cytochrome b5 reductase 1)
- CYB5R2 (cytochrome b5 reductase 2)
- CYB5R3 (cytochrome b5 reductase 3)
- CYP11A1 (cytochrome P450 family 11 subfamily A member 1)
- CYP11B1 (cytochrome P450 family 11 subfamily B member 1)
- CYP11B2 (cytochrome P450 family 11 subfamily B member 2)
- CYP17A1 (cytochrome P450 family 17 subfamily A member 1)
- CYP19A1 (cytochrome P450 family 19 subfamily A member 1)
- CYP21A2 (cytochrome P450 family 21 subfamily A member 2)
- CYP27A1 (cytochrome P450 family 27 subfamily A member 1)
- CYP27B1 (cytochrome P450 family 27 subfamily B member 1)
- CYP2R1 (cytochrome P450 family 2 subfamily R member 1)
- CYP39A1 (cytochrome P450 family 39 subfamily A member 1)
- CYP3A4 (cytochrome P450 family 3 subfamily A member 4)
- CYP46A1 (cytochrome P450 family 46 subfamily A member 1)
- CYP51A1 (cytochrome P450 family 51 subfamily A member 1)
- CYP7A1 (cytochrome P450 family 7 subfamily A member 1)
- CYP7B1 (cytochrome P450 family 7 subfamily B member 1)
- CYP8B1 (cytochrome P450 family 8 subfamily B member 1)
- DHCR24 (24-dehydrocholesterol reductase)
- DHCR7 (7-dehydrocholesterol reductase)
- EBP (EBP cholestenol delta-isomerase)
- ERG28 (ergosterol biosynthesis 28 homolog)
- FDFT1 (farnesyl-diphosphate farnesyltransferase 1)
- FDPS (farnesyl diphosphate synthase)
- FDX1 (ferredoxin 1)
- FDX2 (ferredoxin 2)
- FDXR (ferredoxin reductase)
- FSHB (follicle stimulating hormone subunit beta)
- G6PD (glucose-6-phosphate dehydrogenase)
- GGPS1 (geranylgeranyl diphosphate synthase 1)
- HINT2 (histidine triad nucleotide binding protein 2)
- HMGCR (3-hydroxy-3-methylglutaryl-CoA reductase)
- HMGCS1 (3-hydroxy-3-methylglutaryl-CoA synthase 1)
- HMGCS2 (3-hydroxy-3-methylglutaryl-CoA synthase 2)
- HSD11B1 (hydroxysteroid 11-beta dehydrogenase 1)
- HSD11B2 (hydroxysteroid 11-beta dehydrogenase 2)
- HSD17B1 (hydroxysteroid 17-beta dehydrogenase 1)
- HSD17B11 (hydroxysteroid 17-beta dehydrogenase 11)
- HSD17B12 (hydroxysteroid 17-beta dehydrogenase 12)
- HSD17B2 (hydroxysteroid 17-beta dehydrogenase 2)
- HSD17B3 (hydroxysteroid 17-beta dehydrogenase 3)
- HSD17B4 (hydroxysteroid 17-beta dehydrogenase 4)
- HSD17B6 (hydroxysteroid 17-beta dehydrogenase 6)
- HSD17B7 (hydroxysteroid 17-beta dehydrogenase 7)
- HSD17B8 (hydroxysteroid 17-beta dehydrogenase 8)
- HSD3B1 (hydroxy-delta-5-steroid dehydrogenase, 3 beta- and steroid delta-isomerase 1)
- HSD3B2 (hydroxy-delta-5-steroid dehydrogenase, 3 beta- and steroid delta-isomerase 2)
- HSD3B7 (hydroxy-delta-5-steroid dehydrogenase, 3 beta- and steroid delta-isomerase 7)
- IDI1 (isopentenyl-diphosphate delta isomerase 1)
- IDI2 (isopentenyl-diphosphate delta isomerase 2)
- INSIG1 (insulin induced gene 1)
- INSIG2 (insulin induced gene 2)
- LBR (lamin B receptor)
- LHB (luteinizing hormone subunit beta)
- LSS (lanosterol synthase)
- MED1 (mediator complex subunit 1)
- MSMO1 (methylsterol monooxygenase 1)
- MVD (mevalonate diphosphate decarboxylase)
- MVK (mevalonate kinase)
- NPC1L1 (NPC1 like intracellular cholesterol transporter 1)
- NR0B1 (nuclear receptor subfamily 0 group B member 1)
- NSDHL (NAD(P) dependent 3-beta-hydroxysteroid dehydrogenase NSDHL)
- PBX1 (PBX homeobox 1)
- PEX2 (peroxisomal biogenesis factor 2)
- PMVK (phosphomevalonate kinase)
- PRKAA1 (protein kinase AMP-activated catalytic subunit alpha 1)
- PRKAA2 (protein kinase AMP-activated catalytic subunit alpha 2)
- PRKAG2 (protein kinase AMP-activated non-catalytic subunit gamma 2)
- PRLR (prolactin receptor)
- RDH8 (retinol dehydrogenase 8)
- SC5D (sterol-C5-desaturase)
- SCARB1 (scavenger receptor class B member 1)
- SCP2 (sterol carrier protein 2)
- SDR42E1 (short chain dehydrogenase/reductase family 42E, member 1)
- SLC27A2 (solute carrier family 27 member 2)
- SLC27A5 (solute carrier family 27 member 5)
- SQLE (squalene epoxidase)
- SRD5A1 (steroid 5 alpha-reductase 1)
- SRD5A2 (steroid 5 alpha-reductase 2)
- SRD5A3 (steroid 5 alpha-reductase 3)
- STAR (steroidogenic acute regulatory protein)
- STARD3 (StAR related lipid transfer domain containing 3)
- STARD5 (StAR related lipid transfer domain containing 5)
- TFCP2L1 (transcription factor CP2 like 1)
- TM7SF2 (transmembrane 7 superfamily member 2)
- TRERF1 (transcriptional regulating factor 1)
- TSPO (translocator protein)
- WNT4 (Wnt family member 4)
